Structure: larval hindgut imaginal ring
Species: Drosophila melanogaster
Database: Alliance of Genome Resources curated wild-type expression
Description: Ring of imaginal tissue located at the anterior region of the embryonic/larval hindgut, posterior to where the Malpighian tubules join the hindgut, from which the adult hindgut forms. The hindgut imaginal ring cells are densely clustered, appear immature and have little cytoplasm (Murakami and Shiotsuki, 2001).
Identifier: FBbt:00001840
Parent terms: is a imaginal ring; is a posterior ectoderm derivative; is a gut section; part of embryonic/larval hindgut

Genes expressed here (12):
- byn (brachyenteron): (third instar larval stage, in situ reporter) PMID:26073018
- drd (drop dead): (third instar larval stage, immunohistochemistry) PMID:22010830
- EcR (Ecdysone receptor): (prepupal stage, immunohistochemistry) PMID:8324824
- emc (extra macrochaetae): (wandering third instar larval stage, in situ reporter)
- heca (headcase): (third instar larval stage, in situ reporter) PMID:8575315
- Itgbn (Integrin betanu subunit): (larval stage, immunohistochemistry) PMID:8076521
- Myo31DF (Myosin 31DF): (third instar larval stage, in situ reporter) PMID:26073018
- Orct (Organic cation transporter): (wandering third instar larval stage, in situ reporter)
- ptc (patched): (third instar larval stage, in situ reporter) PMID:26073018
- RNaseZ (Ribonuclease Z): (prepupal stage, in situ reporter) PMID:23867108
- Su(H) (Suppressor of Hairless): (third instar larval stage, in situ reporter) PMID:26073018
- wg (wingless): (embryonic stage 10, RNA in situ) PMID:17190812
